# phosphoric diester hydrolase activity (GO:0008081)

Organism: Caenorhabditis elegans
Source: WormEnrichr library GO Molecular Function AutoRIF
Set type: genes linked to the term through PubMed papers that mention both

Genes (31):
ajm-1 asm-1 asm-2 crh-1 cup-4 daf-16 daf-2 egl-30 egl-8 F46C5.9 flp-19 gar-3 gcy-9 glp-4 gon-2 gtl-1 ipla-1 itr-1 kin-2 kqt-3 let-23 lin-3 nape-1 nape-2 nuc-1
pde-1 plc-3 sek-1 tax-2 tax-4 unc-6
